Gene list: 18516279-GeneList
Species: Homo sapiens
Database: Harmonizome dataset GeneSigDB Published Gene Signatures
Study: PMID:18516279
Link: http://genesigdb.org/genesigdb/signaturedetail.jsp?signatureId=18516279-GeneList
Set type: PubMedID
Association: gene-PubMedID associations by PubMedID of publication reporting gene signature
Measurement: association by data aggregation

Genes (69):
- CAPN6 (calpain 6)
- HRH4 (histamine receptor H4)
- PPP3CC (protein phosphatase 3 catalytic subunit gamma)
- MTMR7 (myotubularin related protein 7)
- MAP1LC3C (microtubule associated protein 1 light chain 3 gamma)
- RECK (reversion inducing cysteine rich protein with kazal motifs)
- SLC18A3 (solute carrier family 18 member A3)
- KMT2A (lysine methyltransferase 2A)
- ITPK1 (inositol-tetrakisphosphate 1-kinase)
- PKN2 (protein kinase N2)
- FKBP8 (FKBP prolyl isomerase 8)
- MS4A2 (membrane spanning 4-domains A2)
- RHAG (Rh associated glycoprotein)
- PSPC1 (paraspeckle component 1)
- RAD23B (RAD23 nucleotide excision repair protein B)
- MS4A5 (membrane spanning 4-domains A5)
- ADAM7 (ADAM metallopeptidase domain 7)
- AKAP9 (A-kinase anchoring protein 9)
- ATP1B2 (ATPase Na+/K+ transporting subunit beta 2)
- CDK10 (cyclin dependent kinase 10)
- MSR1 (macrophage scavenger receptor 1)
- RGSL1 (regulator of G protein signaling like 1)
- MYH4 (myosin heavy chain 4)
- ITGB1 (integrin subunit beta 1)
- DISC1 (DISC1 scaffold protein)
- SNX9 (sorting nexin 9)
- YY1 (YY1 transcription factor)
- SLC14A2 (solute carrier family 14 member 2)
- HNRNPC (heterogeneous nuclear ribonucleoprotein C)
- FPR2 (formyl peptide receptor 2)
- GOLGA4 (golgin A4)
- DOCK10 (dedicator of cytokinesis 10)
- RREB1 (ras responsive element binding protein 1)
- ATF7IP (activating transcription factor 7 interacting protein)
- TBCA (tubulin folding cofactor A)
- BIRC6 (baculoviral IAP repeat containing 6)
- PRKCE (protein kinase C epsilon)
- RGS1 (regulator of G protein signaling 1)
- DES (desmin)
- AKAP8L (A-kinase anchoring protein 8 like)
- FUT9 (fucosyltransferase 9)
- TBC1D30 (TBC1 domain family member 30)
- GPC5 (glypican 5)
- PSG3 (pregnancy specific beta-1-glycoprotein 3)
- MUM1
- IL21 (interleukin 21)
- THSD7A (thrombospondin type 1 domain containing 7A)
- SEMA3D (semaphorin 3D)
- CD52 (CD52 molecule)
- IL17A (interleukin 17A)
- OPHN1 (oligophrenin 1)
- MAP2K5 (mitogen-activated protein kinase kinase 5)
- SLCO1A2 (solute carrier organic anion transporter family member 1A2)
- ZNF609 (zinc finger protein 609)
- USP53 (ubiquitin specific peptidase 53)
- TRDN (triadin)
- GNRHR (gonadotropin releasing hormone receptor)
- AGTR2 (angiotensin II receptor type 2)
- EIF5B (eukaryotic translation initiation factor 5B)
- CEP250 (centrosomal protein 250)
- ATP8A2 (ATPase phospholipid transporting 8A2)
- PHC3 (polyhomeotic homolog 3)
- PTPRN (protein tyrosine phosphatase receptor type N)
- CFAP70 (cilia and flagella associated protein 70)
- GP5 (glycoprotein V platelet)
- LAT (linker for activation of T cells)
- KAT6A (lysine acetyltransferase 6A)
- COL8A1 (collagen type VIII alpha 1 chain)
- SCD5 (stearoyl-CoA desaturase 5)
